# GOBP_POSITIVE_REGULATION_OF_PHOSPHOLIPID_METABOLIC_PROCESS

Organism: Homo sapiens
Source: MSigDB 2026.2.Hs, GO biological process

positive regulation of phospholipid metabolic process

Members (19):
CHP1, HTR2A, TAFAZZIN, PLCH2, SPATA18, ACSL3, HTR2C, NR1H4, PRKCD, PITPNM2, FABP3, CAPN2, HTR2B, RAB38, PITPNM1, XBP1, ENPP7, APOC2, DGKH

Exact source: GO:1903727
